Organism: Homo sapiens
Source: Harmonizome dataset GO Biological Process Annotations 2023
Set type: biological process
Association: gene-biological process associations from curated gene annotations
Measurement: association by literature curation

Genes (8):
SLC2A7, SLC2A11, SLC2A3, SLC2A6, SLC2A5, SLC2A9, SLC2A8, SLC2A2

Set: fructose transmembrane transport
The directed movement of fructose into, out of or within a cell, or between cells, by means of some agent such as a transporter or pore. Fructose exists in a open chain form or as a ring compound. D-fructose is the sweetest of the sugars and is found free in a large number of fruits and honey. (Gene Ontology, GO_0015755)
Link: http://amigo.geneontology.org/amigo/term/GO_0015755
